# PMC8860916-mmc2.xlsx-CPF ToxCast Table 1-Unnamed 7 NR5A2

Organism: Homo sapiens
Source: Enrichr library Rummagene transcription factors
Set type: gene sets mined from supplementary tables of open-access papers
Resource: https://rummagene.com/

Genes (81):
- ABCC2 (ATP binding cassette subfamily C member 2)
- ACLY (ATP citrate lyase)
- AFP (alpha fetoprotein)
- AHR (aryl hydrocarbon receptor)
- AR (androgen receptor)
- BCHE (butyrylcholinesterase)
- BID (BH3 interacting domain death agonist)
- CCL2 (C-C motif chemokine ligand 2)
- CCL26 (C-C motif chemokine ligand 26)
- CD38 (CD38 molecule)
- CD40 (CD40 molecule)
- CD69 (CD69 molecule)
- COL3A1 (collagen type III alpha 1 chain)
- CSF1 (colony stimulating factor 1)
- CXCL10 (C-X-C motif chemokine ligand 10)
- CYP1A1 (cytochrome P450 family 1 subfamily A member 1)
- CYP1A2 (cytochrome P450 family 1 subfamily A member 2)
- CYP2B6 (cytochrome P450 family 2 subfamily B member 6)
- CYP2C18 (cytochrome P450 family 2 subfamily C member 18)
- CYP2C19 (cytochrome P450 family 2 subfamily C member 19)
- CYP2C9 (cytochrome P450 family 2 subfamily C member 9)
- CYP2E1 (cytochrome P450 family 2 subfamily E member 1)
- CYP3A43 (cytochrome P450 family 3 subfamily A member 43)
- CYP3A5 (cytochrome P450 family 3 subfamily A member 5)
- CYP7A1 (cytochrome P450 family 7 subfamily A member 1)
- DDIT3 (DNA damage inducible transcript 3)
- DUSP3 (dual specificity phosphatase 3)
- E2F1 (E2F transcription factor 1)
- ESR1 (estrogen receptor 1)
- ESR2 (estrogen receptor 2)
- ETS1 (ETS proto-oncogene 1, transcription factor)
- FABP1 (fatty acid binding protein 1)
- FASN (fatty acid synthase)
- FOS (Fos proto-oncogene, AP-1 transcription factor subunit)
- GADD45A (growth arrest and DNA damage inducible alpha)
- GATA1 (GATA binding protein 1)
- GLI1 (GLI family zinc finger 1)
- GSTA1 (glutathione S-transferase alpha 1)
- GSTA2 (glutathione S-transferase alpha 2)
- GSTA3 (glutathione S-transferase alpha 3)
- GSTA5 (glutathione S-transferase alpha 5)
- H2AX (H2A.X variant histone)
- HIF1A (hypoxia inducible factor 1 subunit alpha)
- HLA-DRA (major histocompatibility complex, class II, DR alpha)
- HMGCS2 (3-hydroxy-3-methylglutaryl-CoA synthase 2)
- IL6R (interleukin 6 receptor)
- IRF1 (interferon regulatory factor 1)
- JUN (Jun proto-oncogene, AP-1 transcription factor subunit)
- KCNK1 (potassium two pore domain channel subfamily K member 1)
- LDLR (low density lipoprotein receptor)
- MMP1 (matrix metallopeptidase 1)
- MTF1 (metal regulatory transcription factor 1)
- NFE2L2 (NFE2 like bZIP transcription factor 2)
- NFIA (nuclear factor I A)
- NR1H3 (nuclear receptor subfamily 1 group H member 3)
- NR1H4 (nuclear receptor subfamily 1 group H member 4)
- NR1I2 (nuclear receptor subfamily 1 group I member 2)
- NR1I3 (nuclear receptor subfamily 1 group I member 3)
- NR3C1 (nuclear receptor subfamily 3 group C member 1)
- NRF1 (nuclear respiratory factor 1)
- PGR (progesterone receptor)
- PLAUR (plasminogen activator, urokinase receptor)
- POU2F1 (POU class 2 homeobox 1)
- PPARG (peroxisome proliferator activated receptor gamma)
- RXRA (retinoid X receptor alpha)
- RXRB (retinoid X receptor beta)
- SELE (selectin E)
- SELP (selectin P)
- SERPINE1 (serpin family E member 1)
- SLC5A5 (solute carrier family 5 member 5)
- SLCO1B1 (solute carrier organic anion transporter family member 1B1)
- SLCO1B3 (solute carrier organic anion transporter family member 1B3)
- SLCO1B7 (solute carrier organic anion transporter family member 1B7 (putative))
- SMAD1 (SMAD family member 1)
- SP1 (Sp1 transcription factor)
- SREBF1 (sterol regulatory element binding transcription factor 1)
- THBD (thrombomodulin)
- UGT1A1 (UDP glucuronosyltransferase family 1 member A1)
- VCAM1 (vascular cell adhesion molecule 1)
- VDR (vitamin D receptor)
- XBP1 (X-box binding protein 1)

Study: PMC8860916
